HDAC2 (histone deacetylase 2) (part 8 of 10)
Homo sapiens, GTRD 20.06

Method: at least one ChIP-seq meta-cluster of the factor in the promoter, -1000 to +100 bp from the transcription start site

Bound genes, continued:
MIR6744, PDGFA, ENSG00000248996, MAP4K4, AC013726.1, ENSG00000230337, PPM1F, LIN52, DANCR, RORC, ENSG00000264148, KRTAP10-1, SLC16A12-AS1, LOC124904642, AC015522.1, BAD, ENSG00000250770, TOE1, ENSG00000245330, BORCS8, AL136376.1, IQCK, CCDC74B, TNPO2, TSPAN13,
AL390254.1, SLC44A1, CLASP2, RPL7P51, ENSG00000279655, AL451137.2, IGF2BP1, RNA5SP40, FAT2, LOC390332, RNF138, PDCD1, SHD, CRK, SIPA1L1, TMPRSS9, AC092143.2, AP006545.1, ENSG00000240180, CCT8L1P, SNHG19, ZBTB12, ELF3, ISLR, MSI2,
PPDPF, ATP6V1G2-DDX39B, SIX1, ENSG00000279593, AC115099.1, MVP, MARCHF11, ZNF286A, MINDY4B, FAM219B, FEV, ZNF790, EWSR1, ENSG00000271741, ENSG00000267355, HOMER1, CD99P1, ISG20, ARTN, ENSG00000247324, KIF26A, CCDC136, AP000355.1, AC015967.1, ENSG00000255073,
ENSG00000237530, TSEN15, AL358933.1, C12orf74, ARF4, MAMLD1, ENSG00000234568, MIR766, MIR6777, MYH9-DT, POU2AF2, NBPF14, AC020908.1, MIR9-1HG, TMX2-CTNND1, MIR4754, LDLRAD4-AS1, FAM110A, NTN3, GTF2A2, LNCOC1, MXI1, TCTN1, TTN, LOC105375342,
NRN1L, SLC45A1, CENPC, GLIPR2, MBOAT2, SPCS1, MIR519C, LZIC, ZBTB7C, LOC124901525, AP000757.2, CCDC86P2, FGF13-AS1, AL136115.1, AC004232.1, ENSG00000262633, ATP8A1, LOC100419679, PLA2G4C, ENSG00000250243, TRAPPC11, ACTN4P1, CCDC116, TOMM40L, TSPAN14,
SOWAHD, SNRK, ENSG00000255045, BTBD6, GARIN3, SMAGP, TMEM238, RHBDD1, ALYREF, PGAM1P5, AL035250.2, PSME2, LRRC32-AS1, LINC01833, DHH-AS1, AC034154.1, NPTN-IT1, IPPK, NSFL1C, ENSG00000265008, ENSG00000230415, ENSG00000223503, SLC13A5, KLHL29, CRIP1,
AL360012.1, PRSS8, UBL4B, UICLM, PPP1R26, SIT1, ENSG00000233836, AC242426.3, PCMTD2, SUV39H2, ENSG00000275106, LINC02040, LOC730668, AC084398.2, CEP350, POMK, WDR82, PEX2, NKAPD1, PPP1R26-AS1, RN7SL123P, PLEKHH3, GPAT4, ENSG00000256825, STX19,
TSC22D3, IKBKB, AAAS, NUP62CL, AL138762.1, CD109, FAM111A-DT, CLYBL, ENSG00000282527, SEC24A, MIR3150A, AC025442.1, PACSIN2, MAPT-IT1, AC027279.2, TYROBP, FFAR4, PFKP, AC008632.1, ZNF395, GNG2, TMEM269, PPP2R5C, SLC35F2, ENSG00000258038,
RN7SKP152, LIMS2, PRDX1, MIR1-1HG, KCNQ5, RN7SL16P, ENSG00000267598, FBXO15, ENSG00000278934, SFT2D1, RNF181, MIR4690, ZHX2, RPS27AP6, ENSG00000269540, TIALD, PITPNA, FAF2P1, DNAI4, ENSG00000250651, MIR6892, MIS18A, KIF2C, BPGM, ENSG00000268744,
AC245052.7, PGGHG, LOXL3, MIR770, AL359238.1, TBC1D9, ENSG00000267036, MCFD2, ENSG00000270706, SH3RF2, LINC00958, POLR3C, ENSG00000226944, LOC100419512, IQSEC3P3, LY75-CD302, CYP27B1, ENSG00000238055, HMCN2, TTC14, CDK11A, WNK3, RPS16P6, ENSG00000196741, MIR635,
MTA3P1, COX18, AL355001.2, C16orf95-DT, PILRB, MIR4251, AC135048.3, ENSG00000248050, MSI1, WWTR1, TEX22, LOC124904686, ENSG00000253954, RPS15P2, RBM26, RNF11, PEX5L, HBG1, MIMT1, LOC100129847, LOC101927879, CTU2, LINC02250, CXCL2, UACA,
DRD1, KCNB1, DUX4L17, ATP10B, COQ9, ENSG00000279484, SLC9B2, ERGIC1, TCF20, FABP6, FAM86C2P, RNMT, PELI1, AC003681.1, GNPTG, RNF139, ENSG00000253242, HAMP, SMARCAD1-DT, UBA1, ENSG00000253633, VAMP5, ENSG00000279581, AC010198.1, SHISA9,
RPL36AL, RAB27B, ENSG00000204365, DUSP7, AL353708.1, TMCO4, SPECC1, ZSCAN31, NVL, SLC2A2, ENSG00000279372, DLG2, IHH, AL355297.3, RBP5, NFKBIE, ZNF770, HK1, LOC101929270, AC008608.2, DCAF4, CCNB1, ZCCHC14, DLC1, CA12,
AC037487.2, ANKRD61, FAM50A, GRIFIN, COPS2, ZNF444, LINC00957, SKIL, EPB41L5, KCNMB3, ME3, MCCC1, EIF3KP1, LTBR, ENSG00000228909, DDAH2, ENSG00000251209, NKPD1, RN7SL432P, LOC124904522, LINC01270, ENSG00000162840, PNLIPRP1, ENSG00000257477, AL133553.1,
ATP6V1G2, RPS10, KCNJ16, PPP1R3G, LCTL, TMEM183AP5, FXR1, LDLR, PGBD2, ENSG00000236591, AC016877.3, NDN, TRIM67, NOP14, U2AF1L4, LINC01525, AL136982.7, MIR3154, LBH, LINC00559, MTA1-DT, RNF157, ENSG00000267620, MRPL57, APPL1,
ENSG00000270248, PSMF1, ENSG00000276609, MDN1, TRGJP1, PIGW, AP000919.4, AL512380.2, AC018814.1, SYNE2, DAPP1, LOC105370829, ENSG00000182912, MAP3K21, ENSG00000229462, DAXX, NDUFB10, IQGAP3, CLEC2L, PLLP, PPIL2, TMEM129, BMERB1, PSMB3, EEIG2,
PHF20L1, PAN2, LINC02837, SNORA4, SLC37A4, DLG1, LINC02345, ENSG00000248121, SPATS2, ZDHHC8, PDXDC1, ENSG00000278813, AC008060.2, AL512598.1, AC116312.1, MYRF, RNF135, ARMC1, CCDC177, ELL2P3, ENSG00000257052, FNTB, MYO3B-AS1, TMEM252, C6orf89,
RN7SL559P, AJ003147.2, CEP295NL, ENSG00000268473, RNF208, ENSG00000267518, BHLHE22, TMEM106B, ZNF618, USP11, MPP7, OTUD1, INF2, AC069185.1, PAGR1, ENSG00000213703, AF131216.4, ENSG00000270249, AC016027.1, TMEM35B, ENSG00000275613, ENSG00000237663, ZNF445, H3C4, MIR1286,
ENSG00000224888, ENSG00000236307, AL135746.1, MLKL, ENSG00000247199, RPL7AP69, LINC01508, AC011465.1, ZNF969P, ERCC5, SEMA6A, CYP4A11, ENSG00000262879, PSMB5, CYP46A1, ATPAF2, CDK2AP2, JTB-DT, PLIN5, REEP1, CNTN3, XPC, VWA5A, PAX6, HSD17B8,
BAG6, LOC105374901, LINC01686, OIP5-AS1, MIR6876, MAJIN, ARL9, MAP3K2, NLGN3, LRFN2, GSS, LINC03009, AC012507.3, SHLD2, SNORD15A, PHKB, ANGPTL8, ANKS6, AC025259.1, ZNF524, GSG1L, ENSG00000213032, GOLGA7, LINC01625, SLC4A8,
MED4, PIGV, PDAP1, RNA5SP146, AC009560.1, CPTP, ZNF547, AC110769.2, DOLK, EXO5, ENSG00000234932, MTRR, NCF2, POMT1, ENSG00000249834, PRKRIP1, ENSG00000267487, ZNF581, MBP, PSD3, ADCY6-DT, ABT1, LGALS7B, LINC01250, XK,
CSAD, FKBP15, EPSTI1, CPNE5, MEX3A, PRXL2A, ERN1, UNC80, TNXB, H1-2, ITGA5, ILRUN-AS1, MXRA5, ENSG00000270316, GATA1, NDRG3, TMEM106C, ENSG00000272896, PHF6, MTERF2, ENSG00000271267, CCDC85C, CRHBP, ENSG00000270024, MED26,
ANKRD23, COX19, RERE, MIR100HG, MIR499A, AC008760.2, AL356108.1, PDPR, TCF7L2, USP19, CEP164, CUEDC2, EEF1B2P8, PLSCR3, ENSG00000267653, ABCG4, PARG, AC006238.1, NDUFS3, HAUS8, CDH9, ENSG00000278498, QNG1, UROD, CENPV,
ENSG00000237398, ATP2B1-AS1, AC126365.1, AC090651.1, CCDC66, KRTAP2-5P, AL133346.1, AC015712.4, RPL7AP77, STOX2, ENSG00000273154, DMPK, MX2, SORBS2-AS1, B4GALNT1, CLINT1, TRIM80P, ENSG00000231684, TMPRSS11F, NBEAL2, MT-TV, VPS37C, UCHL3, CDK5, ENSG00000259475,
CPSF4, AEBP2, ZFAND3, USP49, CDH3-AS1, PCGF1, SSR4, ODC1, TMEM220-AS1, AOAH, ENSG00000196295, NME4, DYNC2I2, DAD1, RAB24, EXTL1, PARD6G, RRN3, RSPH4A, ENSG00000250222, CDK15, SUN3, AC124067.4, KRT77, SLC47A1P1,
BMI1, MCCC2, LHFPL5, SCHLAP1, CAP1P2, PLCH1, TGFBR1, RCN3, ACAP2, MPC1, ATP7B, ENSG00000249494, MIR1299, ENSG00000233447, ENSG00000232654, TAF1A, LOC124903956, ENSG00000229815, RNU6-584P, C16orf95, ILF2, MIR298, ENSG00000261439, ENSG00000257966, CFAP46,
DDRGK1, ENSG00000258503, AC012073.1, LINC01762, FXYD2, ENSG00000242686, COPG2, CCDC43, DPAGT1, AC106873.1, EPHB3, CREBRF, HYAL1, AC091132.2, SNORA60, AC128709.1, DCTD, ATP6V1H, TRMT61B, LOC124902076, EVI2A, CHAF1A, LMBRD1, DYM-AS1, AC092436.3,
PHF23, AC109347.2, LINC02839, CC2D1B, GTF2F1, PARP9, RBM11, SAXO2, ENSG00000204709, P3H3, ENSG00000213209, CCDC82, BROX, POLA2, CDC20, LOC124901405, AC092757.3, ABHD12B, DCDC1, ENSG00000263585, ENSG00000280310, CCDC160, RNF167, GATA2, ENSG00000228043,
C19orf53, AC013549.3, FOLH1, BABAM2, GNG10, BRICD5, TMEM171, ENSG00000225205, ENSG00000254879, RASSF5, TAF1B, GAL3ST1, AP003068.1, PUS7, MAGEB18, ENSG00000279821, MID1IP1, ADAM33, EMSY, JPH2, COPS3, CEBPB-AS1, AL049796.1, ACP3, LINC00466,
MIR4696, NOSIP, ZNF566, ENSG00000254842, PKN3, OAZ1, SNHG11, PECAM1, PRPSAP2, HNRNPH2, ZNF483, H2AC8, COPS8, MAOA, RXFP4, AC244517.9, LINC02633, ADCY9, ENSG00000280890, ENSG00000261832, TRA2B, CATSPERQ, TTC39B, CHN1, AC106874.1,
LINC02744, CMTM1, TPM2, ENSG00000237879, ARF1, RN7SL736P, LINC02728, FBXL17, CHST2, SEMA6A-AS2, ENSG00000278952, ENSG00000120709, SCYL1, DPY19L3, RNU6-281P, AP001107.5, ATP2C1, ENSG00000268230, TM2D3, RPL27AP8, KPNB1-DT, HOXB4, ENSG00000239265, AL050327.1, INCENP,
GRID2IP, CNOT12, BUB1B, AARD, LINC01234, TUSC3, AL445307.1, PCCB, LINGO1, PRKAG1, IGLV3-12, GMEB1, NDUFB8, RILP, UAP1, AC107072.1, ENSG00000264538, RNA5SP136, RPIA, CRYBG1, AL135936.1, FRMD5, BMP2K, CSTF1, AC112503.1,
ENSG00000235166, AC097381.3, AC021146.12, ENSG00000257275, ENSG00000279281, SERPINB9, ZBTB22, SRGAP1, ZNF397, CCL20, AC243830.2, UQCRFS1-DT, MRPS7, PNPO, B3GALT5, MLF1-DT, B4GALT6, MAPK15, ENSG00000280004, ENSG00000250815, AIFM3, CITED4, NMUR1, RPL36AP48, HIF1A,
AC005523.1, ERICH2, ENSG00000258529, PECR, CHRNB4, ENSG00000257062, LIN9, SLC6A15, ZNF502, LOC107985101, ARHGEF37, ITGA2B, OSCP1, ENSG00000227773, ENSG00000267858, PIP5K1B, UBXN7, FNDC3B, USO1, ENSG00000249743, ENSG00000264289, MCC, NUP62, EXOC4, PPP1R12A,
LOC100130612, AL360268.2, AL158847.1, RIPOR1, LINC02303, ENSG00000270728, FRMD7, ENSG00000213076, LOC101928994, STARD4, LST1, RIMS3, CHTOP, TRAM2, LGR4-AS1, DDB2, ENSG00000270352, SEC22B, PRAM1, ZNF516, TCAM1P, LOC101927468, GPR156, CYP8B1, CLYBL-AS2,
CFL1P8, BPHL, RBP1, PRDM1, AL353801.3, HTATIP2, ENSG00000269516, ENSG00000281676, KDM1B, ENSG00000215452, VANGL1, MAPKAP1, TERT, ENSG00000154874, ANKRD42-DT, RNA5SP56, TEF, HTR3E, ZPLD2P, FER, PCK2, TF, ITGAE, LOC100420066, AC120498.9,
CRYZL1, PANK4, ENSG00000229970, SLC9A8, SDR16C6P, AL139383.1, EEF1GP5, CDK5RAP1, AL391704.2, SLC27A3, ENSG00000279164, ENSG00000279024, POLR1G, UCHL5, CHCT1, ENSG00000239569, LINC01607, SFTA1P, KCNIP1, GABBR1, SNAPC1, R3HDM4, BARD1, LAMTOR2, GYPE,
LINC01229, RGS5, RN7SKP262, DPM2, ENSG00000187762, AC007686.2, RPL36P20, TIRAP, HS1BP3-IT1, CEP290, NOVA1-DT, TTPA, CX3CL1, TGFBR3L, ASRGL1, RETNLB, KLF15, NUDT15, PPIF, ENSG00000227589, DCAKD, CMTR2, NPAT, GANAB, NCOA1,
CYP2S1, ABHD17A, ATXN1L, LOC401957, KBTBD11-OT1, IFITM3, PIERCE2, KLF17, ENSG00000187999, PEX14, AC084211.1, NSD3, CCDC148, KNOP1, H2BC2P, BAALC, ENSG00000206145, PCGF2, TFIP11-DT, AP003123.1, ENSG00000264920, DDB1, AC009509.4, AC124069.1, ZFAND2B,
AL365181.3, MIR3976HG, TAFA5, LARP4B-DT, FXYD6, P3H2-AS1, ZNF292, NLRP7, ENSG00000279420, STX18-AS1, ENSG00000227540, FUT9, ENSG00000238287, PKD1P3, AC027373.1, AC097487.1, KIFC3, ENSG00000228477, HIGD1A, ENSG00000282922, HOMER3, ENTPD1, ENSG00000270705, ATP1A1, TULP1,
ENSG00000230953, ENSG00000279352, HDAC6, LOC124903629, GPM6A, SGSM3, ENSG00000259363, CEACAM22P, LNC-LBCS, ENSG00000242073, TAL1, SMOC1, AC090559.2, AC026471.4, KMO, AL157400.3, HOXA13, MAPKAPK5-AS1, PRSS22, URGCP, RIPOR3-AS1, HOXA10, NMI, RBM4B, ENSG00000241383,
CYB5R1, AC090791.1, FOXP4-AS1, TIAL1, RRP1B, FAM47E-STBD1, CCDC9, HADHB, ISG20L2, NOL10, SPDYE4, CPLANE1, KC877392.1, BTG3-AS1, HOXA-AS3, ENSG00000280249, TNIP1, AC011500.3, LOC101928893, PSG6, AC017104.3, AC115619.1, NANOS2, TAC3, OAT,
LINC02862, SRRM2-AS1, AC026202.3, TMEM132A, PGCKA1, AL139288.1, PPP1R3D, PELO, CCNL1, AC138331.1, CSF2RA, GALNT3, GPR199P, DLX1, AL158055.1, AF129075.2, LOC105371956, ENSG00000235454, RGL1, GAPDHP62, TMEM230, SEPTIN3, SIRAL1, PLTP, Z98749.1,
ALPG, ENSG00000279771, H2AX, RXYLT1, ENSG00000226952, SNORA33, CEP120, FGF20, C16orf96, BLK, ENSG00000255136, COA3, FPR1, ENSG00000250325, POLR1A, CCDC183, IGFBP4, CGAS, SLC35D3, AC011450.1, MIR933, RN7SL229P, SRSF5, AC009955.4, SLC25A27,
MYB, IKBKE, RPL15, TARS2, HAGH, TRIM40, LRRC32, SDCBP2P1, ZSCAN5A-AS1, AL021707.7, CES2, EPB42, LOC101927708, ENSG00000279617, ENSG00000230061, AC034102.4, CAPN7, ENSG00000278513, ENSG00000278966, HACE1, TEX14BP, RBM8A, COX10-DT, PCIF1, FCHO1,
WDR76, RN7SL525P, ZBTB10, SGIP1, ENSG00000256966, AC097639.1, SMC1A, AL157904.1, FYN, MICU2, AARSD1, NPEPPSP1, PPP1R1A, LIPC, GEMIN8, ENSG00000266473, ENSG00000274347, SMNDC1, ENSG00000249363, TPM1, AL121885.1, PCDHGA7, CLDN6, LINC01255, PYCR2,
CD226, PPP1R35, TRBV6-1, MT-TF, OSBPL5, NUP93, BRWD3, CBX6, TMEM18-DT, FOXD2-AS1, ABCB6, ENSG00000243501, CACNA1G, KNDC1, VWF, MC3R, S100A14, PAX7, HEATR5B, HMHB1, TP53TG5, TMEM132C, MT-TS1, SIGLEC8, ZFP91,
GCH1, MKLN1, TRUB2, PHYH, COX6CP15, C11orf21, TOR1B, PSPC1, CRMP1, SENP8, ENSG00000183308, ENSG00000242741, DDIT4L-AS1, OXCT1, NUP210, LOC124900193, ENSG00000213871, SLC35B3, ENSG00000202360, PCOTH, CALU, ECEL1P2, ENSG00000272410, CIP2A, CORO2A,
ENSG00000260093, VNN3P, ENSG00000259589, CCDC90B, ENSG00000230313, AC010280.1, AL359636.1, ERCC8, STAG3L3, WDR11, PCDHB14, RNPEPL1, AC106028.4, ENSG00000267278, ENSG00000258829, ENSG00000279755, CHKB-CPT1B, KAT6B, SAP130, ZNF141, SCN8A, VTA1, DUSP18, RNA5SP230, RABGAP1L,
ZNF780A, BTBD7, SLC9A3-OT1, LINC01359, IRS2, KLF4P1, ENSG00000255254, FOXF1, PIK3R1, ENSG00000249679, EPS8L1, IL9RP2, ALG1L1P, AL137024.1, SPIN3, COLGALT1, ZBTB43, PRNT, ERO1A, CD300E, ENSG00000151611, LINC01497, ENSG00000261886, MTMR8, NR3C1,
ZKSCAN7, ENSG00000206549, CYTH4, NEK3, PHF11, B3GNT2, AP001271.1, MAPRE1, LINC01780, CHMP1A, ENSG00000234832, DPYD, ZCCHC8, LRRIQ3, ENSG00000179141, FBXL8, ENSG00000228265, PRKAB1-AS1, HSPA4L, ENSG00000236711, AHNAK2, DOP1B, PINX1, AC005261.3, NUTM2F,
PHKG2, DAB2, GLMP, ZNF345, GCLC, ENSG00000243981, ATP6AP1-DT, ETFRF1, AP4E1, MORF4L1, LIN28B-AS1, CDCA8, NTNG1, CLTB, TXNDC17, ENSG00000230122, TGFBI, PNMA8A, DNAAF5, SNORD11B, RANBP2, AC110285.6, SCFD1, ASPSCR1, ENSG00000267706,
ZIM2, MORN3, STAT5B, ENSG00000260411, RNU2-14P, LCK, SLC24A4, AC002101.1, MIR3153, C1orf94, SNX21, PRIM2, AC096920.1, LARP1, HS3ST1, COL2A1, AL691403.2, ENKD1, EIF3A, MIR26A1, COPB2, ENSG00000244142, ENSG00000257345, C14orf132, ENSG00000261427,
MAFK, NBN, CYP4F44P, KANSL1-AS1, RBPJ, CCNL2, HAAO, AC084125.1, SEMA4D, AL137078.1, AP001180.2, CATSPERZ, TLCD1, EHD2, HLTF-AS1, OR51N1P, FNBP1, SZT2, CAMK2A, LINC01820, ENSG00000249650, HIPK1-AS1, MGAT4A, GRB14, ENSG00000229766,
RABAC1, C10orf71, SPON1, NR5A1, RPL17P15, MPHOSPH10, HIC1, AL592431.1, AC073314.1, ENSG00000261691, AC135050.3, MARCHF1, TEKT2, AC005005.3, DEFB109F, TIRAP-AS1, KLK4, FZD10, ZNF25, AC084781.2, PKD1L2, KBTBD3, LOC124904546, ENSG00000232983, MIR4455,
LINC01968, RPUSD1, TNFSF13, PEX12, UBQLN1, PLGRKT, ADGRL2, GRIK5, PGM5P3-AS1, ECHDC1, ZNF44, POLR3B, CPM, HSPB9, AC136475.5, RGMB-AS1, EPN2-AS1, UBE2F, ENSG00000251299, ST6GALNAC3, RN7SL125P, LOC101927822, TMEM121, AC084876.1, CDK5RAP2,
PRR23B, TRIM62, SUMF2, CCDC83, DIS3L-AS1, CENPU, ENSG00000237980, ENSG00000283485, BANK1, LOC107986822, RPL17P36, SLC9A7P1, ANKRD31, ENSG00000174403, ENSG00000255121, FCSK, RELL1, LIMA1, PGP, AC007656.2, RIOK3, ENSG00000267484, AC090844.2, SEC63, AC048382.6,
TIGD6, MICAL2, TUFM, ATP1A1-AS1, AC009163.6, BAG2, MARS1, PRELID3B, LRRTM4, HSD17B1, TMSB15B, MCTS1, SDR39U1, ENSG00000280363, SLC6A3, RPLP2P4, HMG20A, NFIB-AS1, POLR1H, BTN2A2, ENSG00000272931, FAM229B, CACNA1D, ENSG00000230731, CHIT1,
AC022778.1, CLSPN, AP000640.1, SLC36A1, HIPK1, AC009686.2, ENSG00000120341, PIAS3, ENSG00000230840, RNU6-645P, OTUD3, SMIM45, CCDC163, SMG1P5, LINC02944, SCAANT1, CPNE7, METTL2B, AC092720.1, FAH, ENSG00000250536, ANP32BP1, ARHGEF12, LAMC3, PLK1,
PRCP, SHMT2, PNMA8B, SLC37A2, RPL36AP26, MIR3677, UEVLD, CLCC1, KIF1B, AL391262.1, EPRS1, AL356652.1, UBE3A, PTH2R, SBF2-AS1, TLCD4, ZSCAN20, LINC02280, AC127496.3, SLC22A16, RDH5, BTAF1, VASP, LINC00668, AUNIP,
PEG10, EIF4G1, NDUFV1-DT, ZC2HC1A, UBE2E1, PRUNE2, ENSG00000279466, ENSG00000205424, ARPP21, LOC105372738, USP34-DT, RNU2-59P, A2ML1, ENSG00000199927, LRTM1, ENSG00000219951, NOTCH1, L3MBTL1, ENSG00000224616, MEMO1, MIR1228, UGT8, CPNE3, ACOT11, SP3,
AC091564.6, ZNF426-DT, UBE2Q2P9, AC007563.2, CRHR2, NGRN, TMEM98, AL691482.3, HSD17B6, PKD1L1, ENSG00000267681, AC008897.2, AC020551.1, PCBP2, WSPAR, H4C3, AC093904.1, NPAS1, ENSG00000223605, CYP27C1, AC018521.2, DGAT2-DT, RALGPS1, U2SURP-AS1, PRAC1,
CXCL16, LETM1, NKX2-4, TYMSP2, RNPS1, LINC00106, AL662844.4, ERP29, ENSG00000259117, RNU7-94P, APBB1, PIK3CB, AHI1, ENSG00000227262, ENSG00000225992, RAB30, ABCA15P, ENSG00000201640, RPL30P12, XPO7, ENSG00000264281, KIAA1217, RNU6-36P, ADGRF3, LACTBL1,
AURKC, PSMG2, GFAP, RAP1GDS1, MFSD11, KAZALD1, AP001267.1, KCNAB1, RAD52, PIGG, CIART, CD36, ZFAND2A, DBNDD1, CREB1, ENSG00000224418, ZNF350, KRABD1, CENPX, RAB2A, ENSG00000224260, ENSG00000227959, TMEM260, ENSG00000271022, AC097065.2,
ENSG00000270149, PIGF, RIMS1, SIGLEC5, FBXL20, AC006116.5, NDRG2, MAPK8IP3-AS1, NME1, HCCS-DT, ADGRG6, SNORA73A, TLK1, IREB2, TGM2, ENSG00000260469, ACTR6, UVRAG, TUBB2A, RNU6-253P, PYGO2, SCARNA12, TTC7A, GPN1, ZYG11A,
GNAI3, CTSF, TRIM24, ACTR3B, ACAD8, TRIM29, ENSG00000260643, LOC124900346, LRRC10B, MT-ND2, AC120498.8, ENSG00000238290, LOC105371062, ENSG00000251583, RN7SL217P, ZNF365, HERPUD2-AS1, EEF1A1P24, EXTL2, LCN10, AC093503.2, TBC1D5, AC078850.2, ZFYVE1, CHD8,
AC010980.1, C9, MRPS18A, FBXO48, ADRB1, ENSG00000256925, RN7SL623P, AL132711.1, ECM2, NTHL1, MED13L, ARSI, NRXN1-DT, AL589765.6, PBRM1, LOC729998, SZT2-AS1, KRTAP4-8, AC010223.1, ENSG00000169662, PDGFA-DT, ZC3H12C, GDAP1, PIGX, SMPDL3B,
ARHGAP23, AC016526.4, DNHD1, ENSG00000184220, ALDH1A3-AS1, BRI3P2, ETNK1-DT, ENSG00000211678, ENSG00000279583, BTBD3-AS1, DESI1, LINC01998, EVPL, LEPR, UBE2E2, GIN1, MT-TE, JTB, VWCE, CATSPER1, RTEL1, ZNF841, DPCD, SLC12A4, DOCK10,
CNTN5, ENSG00000220871, BTBD9-AS1, FAM135B, MIR3193, SIAH1, ENSG00000283332, ENSG00000267001, MIR5695, TMX3, MAP3K4-AS1, NUFIP1, TNPO1, VANGL2, POP5, RNF185, SCNN1B, WASHC2A, AC025257.1, TLR3, ENSG00000174840, C6orf15, DNAJC18, ZNF14, LOC101929269,
TAF9, SPECC1L, ENSG00000283431, ZDHHC8BP, ENSG00000255790, LINC02289, ZNF616, POLD4, AC097358.2, AC131210.1, RAD51C, PDZK1, MDP1, GXYLT1, ECM1, ENSG00000256407, TPI1P2, RAPGEF1, RNA5SP278, ENSG00000233008, AP000936.1, TMEM208, RNU6ATAC2P, NCR3LG1, LOC124904701,
NUDT16L2P, ORC3, ENSG00000268614, ENSG00000258647, CFAP65-AS1, MIR6089, LINC00847, GSEC, ENSG00000279430, NCK1, CD80, ZNF503-AS2, POLR2F-AS1, CCNE2, NUP133, AKIRIN1P1, APEH, ELFN2, ORC1, ANKRD35, LOC124900406, CROT, WWOX, RALY, RNF111,
ENSG00000259347, ACAT2, ENSG00000233170, RGR, AC009271.1, MON1B, ENSG00000219993, RPS26P9, ENSG00000278144, AHCY, SPRED2, RPL18AP5, AL021153.1, PREX2, ADA, LINC01634, ODAD1, NR1I3, AL583722.1, PMS1, ENSG00000228750, ANXA6, LZTS2, COL11A2, LINC00974,
ADAMTS8, ENSG00000259784, ENSG00000250629, TKT, RN7SL3, HSD17B14, SNORD11, DOK6, ENSG00000254944, MIR3678, SEPTIN12, DRG2, POR, DCX, LINC02772, SENP5, SHCBP1, ODF2L, AC000372.1, ABCC9, AC084291.1, ENSG00000264630, TXNRD3NB, DIPK1B, ENSG00000259702,
ENSG00000255568, AP002358.1, SDC1, ZNF23, LINC02693, ARFGEF1, OLFML2B, FTSJ1, LOC124905951, RPS27P16, ENSG00000253707, ENSG00000282907, RPEL1, ENSG00000259953, ENSG00000239969, GABRQ, ENSG00000224713, ENSG00000233838, E2F8, RNVU1-21, ENSG00000283229, AP001619.1, ENSG00000230695, SLC6A12, BNIP3,
LOC643381, ENSG00000267472, ENSG00000251535, UBXN10-AS1, TBC1D23, ZNF558, SNTA1, ALS2, GPD1L, AC087379.2, CREG2, UBE2G2, RN7SL43P, MYMX, ENSG00000232830, ENSG00000258425, GAMT, MAP4, ENSG00000230832, DPYSL4, BOD1, BCAN, RCCD1, RHOC, GTPBP6,
TMEM59L, KLF2, ENSG00000279901, AC026202.2, HSD11B2, RSPH9, FAM227A, ATP8B4, ENSG00000263082, FDXR, AC091212.1, CHPF2, ATP6V0B, ENSG00000278919, NPC1L1, AC021188.1, AL133268.2, ENSG00000267022, AC079305.3, SSTR5, SIRT1, VCF2, RTL8B, LINC00612, SFXN4,
FGF23, MIDEAS, AL354821.1, RPS7P3, WNT11, AP3M2, TMEM74B, RNF225, FAM228B, MIR1285-1, NUP54, CBR3-AS1, PGLS-DT, CALR3, MRPL2P1, PTPRR, TRIR, ENSG00000280357, AL355483.2, LINC01139, POU3F1, AVPR1A, ENSG00000249320, ENSG00000261804, ATF2,
CXorf38, ARHGAP31-AS1, NEK8, FAM3A, GFOD2, ZNF274, UBXN4, LOC158434, UGT1A10, ENSG00000227110, ENSG00000263396, HMGCLL1, HAO2-IT1, ENSG00000256159, IGLV1-40, MYCBP2-AS1, AGAP6, GTPBP1, ANKRD28, AC104793.1, SRGAP3-AS4, ZNF496, ENSG00000236168, PIF1, ZFP1,
PDHB, RPL7P19, LOC101927495, ACIN1, AP000474.1, MTSS1, ENSG00000228814, AP4M1, AFMID, GATD1, SACK1B, RUVBL2, GAB3, AC009093.4, NSG2, GABBR2, NARS2, PAPPA-AS1, AC009093.2, LEMD1, RPS12P5, ENSG00000230530, COX8C, CDADC1, RAB11FIP3,
AC007375.3, MT-TD, SRRM4, AP003774.1, SUPT6H, BCHE, ENSG00000279446, RPL21P116, ARL13B, AC068888.2, WDR6, HLTF, ENSG00000218976, DCAF11, LRRC61, ENSG00000244247, ANKRD33B, BX255925.1, CAMK1D, SV2C, ZC3H10, EIF2S3, AL096701.3, CERS4, ENSG00000261595,
RPS8, TMEM147, SRP68, HOXC-AS2, SPRY3, TTC32, DTYMK, CNPY4, USP13, IL23A, IL6ST-DT, ATF7IP2, ARHGAP12, AC116021.1, LOC105372253, AC010745.4, MIR6870, RAB33A, NUSAP1, REV3L, TOMM20, WDR87BP, RPS12P6, HEATR5A-DT, ZBTB46,
NFATC1, PGRMC2, CCDC150, RN7SL479P, ENSG00000263307, ZNF473-AS1, ENSG00000228737, CHMP5, ATP8B1-AS1, CBLN1, ENSG00000259788, AAMP, TOM1L1, ENSG00000283619, ATP6V0D1, MIR4521, GPSM2, MIR4665, KLHL18, MRPL55, AL592301.1, PDCL2P2, COG7, RABEP1, DMTF1-AS1,
AC107882.1, SPICP4, AASDH, CSF1R, AC090409.1, LINC02288, IGHVII-22-1, RMST, IGF2, FANCL, SHQ1, AC115102.1, SNORA80B, C17orf113, PIP4P2, LOC102723834, PRPS2, TTLL13, RTP2, ENSG00000248231, NOS3, PFKFB3, CLIC2, CATSPERH, ZNF32,
AC025576.2, NDST2, VWA3A, TMEM218, NABP2, ENSG00000273432, HTR3A, MBNL2, RNU6-920P, AL450345.1, KCTD8, ENSG00000253720, NCAM1, MOGAT1, ENSG00000225039, CABP7, ERLN, JAM2, CAMSAP3, ENSG00000213987, LINC01893, AC119427.1, NAALAD2, RN7SL211P, DHRS7C,
OCA2, CYSLTR2, WWP2, MIR6881, ADPGK, ENSG00000272556, ARHGAP35, FOXN3-AS1, ENSG00000259467, RNF19B, SNX22, LBR, CFAP36, ANK2, MYD88, MYOG, ANKRD50, ZNF621, MIR2117HG, LOC100130268, MRPS10P2, RN7SKP37, EED, PTGES, ARHGAP30,
CIMAP1B, MTUS2, SMARCC1, ENSG00000272162, AL512506.1, HNRNPA0, CCDC14, LINC01460, ENSG00000236015, SH3TC1, RPL7AP83, TMSB10, OXER1, ENSG00000271618, AP4S1, PI4K2A, AP001189.5, TAF4, FZD1, SIRPD, BMS1, CLEC2D, RPS6KA6, RBM28, PXYLP1,
AMZ2, C1QTNF12, ENSG00000273796, GPR137C, MT-CO3, ENSG00000251108, ENSG00000213050, MBL2, LRRC77P, CDK19, ENSG00000227852, AC009309.1, SYT12, ENSG00000277056, ATAD3A, PIGQ, FHIP1A, PAWR, LINC02846, MIR5739, ZNF214, DNAJB9, SYTL5, ZNF506, HEG1,
RAB39A, BORCS7, ENSG00000230500, ITPR3, CTNNA1-AS1, GBP2, CENPF, EPB41L4B, MACROD1, LRRC2, LOC100506937, AC127496.4, APPBP2, ENSG00000237092, LOC101927557, NEUROG2, CA5B, NAF1, CCDC86, DNAI3, AMT, RPL22P23, ALG3, ZNF320, QRICH1,
DFFB, LOC100505942, IL27RA, IFI30, AC004494.1, AC024619.1, RBM38, BEND4, ENSG00000276991, EBLN3P, SLC43A1, RNF223, KIAA0040, ENSG00000283321, CISTR, UMOD, DNAJA2-DT, ZNF793-AS1, TTC27, CSTL1, GCHFR, SPHKAP, SDAD1, UBE3C, ENSG00000224441,
KRT16P1, MRPS35, AL359382.1, IFT74-AS1, DYNC1I2, MS4A4E, ENSG00000253320, RPL23AP5, SELL, AC015853.1, HNRNPA3, TXNL4A, MYH14, KDM6B, PPP1R15A, EVA1A, MTCP1, ENSG00000260338, RNA5SP75, ZNF263, MIR1538, ENSG00000262681, FAM86B3P, TOLLIP, MIR4281,
WDR91, TRABD-AS1, NAV2-AS3, RBM41, KIF25, ENSG00000250282, CDH2, PXDC1, NAA40, IGLV3-27, GTF2A1, AP003306.1, ZNF571, GM2A, ENSG00000223843, CCDC190, VARS2, ZFAND3-DT, AC005197.1, SH3BP2, PPP2CA, ENSG00000235857, RFFL, NIN, AC131274.1,
PPEF2, GOLGA1, CORO1A, PCDH8, INKA1, ENSG00000276664, CSF2, OAZ3, PHLDA2, FBXW4, AC133528.1, SH3BGRL3, ZNF503-AS1, ENSG00000225739, AL136298.1, SIRPG, SRGAP2, FLJ33534, CTDSP2, SFXN3, SQLE, MBOAT7, LINC02579, RN7SL812P, ENSG00000236617,
AMDHD1, ENSG00000271315, LIMS1, RUNDC3A, CPA1, SP6, TTF1, ISY1-RAB43, NID1, ENSG00000228134, BHLHE40-AS1, ENSG00000228144, AC090527.3, FIGNL1, ZSWIM8, LAMTOR4, OAZ2, GRAMD2B, AL049648.1, AC244250.1, SRCIN1, ESRRG, BEAN1, TMEM95, AC063976.1,
LINC02571, RAP2A, MIR4638, GATD1-DT, SNORD36B, ZACN, HNRNPUL2-BSCL2, NLRP10, PRR11, SERPINA3, FBXL7, H4C12, ENSG00000279472, MIR96, ENSG00000273167, DBIL5P, H2AC9P, CARD19, UBXN2A, HOXA5, FKTN, NDUFV2, SNCAIP-AS3, PCAT7, AC093916.1,
ENSG00000271414, RNU1-58P, NOL12, GRAMD1B, KMT2B, CST9LP2, REXO4, KAZALD1-DT, ENSG00000275540, ENSG00000251586, MINAR1, ENSG00000235278, AL359915.1, ZFPL1, ENSG00000234142, RNU2-52P, AC015936.2, ENSG00000248986, ALOXE3, BZW1, ELL2, CD83, ARHGEF2-AS1, AP003306.2, TRIM35,
LOC100128770, NPHP3-ACAD11, UNC5B-AS1, PDE7B-AS1, SOCS2-AS1, PCK1, CCN1, LOC124904890, PDLIM5, GASK1B-AS1, E2F3, GUSBP11, ENSG00000255679, MYBPC2, ENSG00000185960, LOC100128362, HAS3, KIDINS220, RNU6-1131P, SHISA5, LETMD1, HMGN3, GNAS, TMEM52, MYH16,
WT1, CTSB, KIAA0232, SARAF, PARP10, ENSG00000182000, METTL25B, PDE7A, TBC1D12, NFYB, USP32, LINC00607, TFF3, RN7SL814P, SLC35B1, ZC3H12A, PTGFR, RNY4P10, ENSG00000141858, AL034374.1, SNUPN, ARHGAP40, EXOC8, ENSG00000272888, MSH5-SAPCD1,
AP001094.1, ZNF436-AS1, ITIH4, SYNJ2, EGR4, AC084809.1, PNKD, IGHMBP2, ALOX12P2, BTD, HSD11B1L, SLC25A45, MESD, C16orf54, ATG4C, EXOSC2, CLIC3, MED15, FAM241B, PINK1, ANXA2, JOSD2, SNRNP70, POMP, CFLAR,
LYPLAL1-DT, PRKY, TMEM87A, RN7SL555P, ZNF790-AS1, ENSG00000235848, LRP11, HECTD1, THY1, E2F1, NAA38, GLDC, AC012508.1, AC006213.2, AC104662.2, MRPL40, ENSG00000250611, KCNQ1-AS1, P3H4, EARS2, TRABD, ZBED5, BMPR1A, KIAA0930, TMX2,
ADGRD1, PLG, ENSG00000280122, ELAVL4, RNY1, ENSG00000251675, NEK4, ENSG00000253606, TRIM75, ENSG00000260404, ARL5B, ZNF777, LOC105369885, AGAP1, MVD, RPL9P24, KDELR3, EPS8L3, ASB2, RBM45, SNORA22B, RB1-DT, LOC102723305, RNU6-131P, VSTM4,
ENSG00000257657, FLJ13224, LSM5, ZFAS1, SMYD3-AS1, CAPN11, THBD, EHD3, ACACB, BCL10, AC068389.2, DGUOK-AS1, KDM4A, MICU3, PTGER2, LINC02024, NXF1, SLC44A2, AC006482.1, LINC02621, TGFBRAP1, ACSF2, ANKRD29, AL589843.1, AL136309.4,
LOC101929662, ANKRD60, RNU6-599P, HTD2, SLC39A11, ADD3, GPATCH1, AC058791.1, AC073655.1, SLC28A2, ATG7, GPAA1, TRMT112, AP000255.1, ZNF180, ENSG00000273701, MAIP1, ZNF311, ZNF892, ASS1P3, LOC124903667, LOC100533631, RIMOC1, ENSG00000269304, ENSG00000149557,
YPEL1, SNORD124, SMC3, SLC39A3, PCYT1B, ENSG00000228432, VCL, ITGB8, KYAT1, SEPTIN4, ENSG00000224333, UGGT1, NPM1P39, CPEB2-DT, LDAH, NOL8, EYA3, PLEKHG6, ABHD14A-ACY1, ENSG00000256969, AP002478.2, DEFB121, DDHD2, AC105020.6, MARK1,
NBEA, LOC124905349, GUSBP5, NRG3, TMEM229A, EXOG, MIR3914-1, ENSG00000280212, PLAG1, LBHD1, ENSG00000254670, ENSG00000279087, PEX5, SNRPE, ATF7, AL136038.2, KIAA1586, ENSG00000251569, USP25, AL645608.8, ENSG00000254042, TFB1M, VPS51P4, RPL9P14, RNU4-40P,
AL008723.1, ZKSCAN5, ENSG00000229291, SH3TC2-DT, ENSG00000238279, PYCARD, RNU6-710P, DNAJC8, TBX4, AL157813.1, COMMD9, THUMPD2, CASP8, ENSG00000225981, ENSG00000258018, TCP11, AVPR1B-DT, AC116366.1, ENSG00000267125, NEGR1, SSTR5-AS1, EXPH5, CERKL, AL731577.2, LINC01816,
FRMD3, ADGRG3, FBXO44, ARFGEF1-DT, PRR29-AS1, Telomerase-vert, CYP24A1, DACT3, DNAAF3, AC008667.4, KIAA0319L, PPP5C, SCYL3, HEMGN, ICMT, AL359378.1, WEE2-AS1, KCNIP3, C15orf32, CXCL17, FAM184B, TRAPPC6B, FAM133GP, LINC02550, TMEM196,
CHRNA5, CPLANE2, LOC112268475, TRIM47, MPG, ILF3-DT, RTF1, ENSG00000261437, IL7R, AC090970.2, ENSG00000181741, SSTR3, SNRPG, AF235103.1, RP1, CAVIN1, GSTZ1, ENSG00000278404, ZNF432, UBAP2L, HOXB2, RN7SKP14, ELMOD2, ENSG00000230084, ZNF76
